# Brown-Vialetto-Van Laere syndrome 2

Organism: Xenopus tropicalis
Source: Alliance of Genome Resources disease annotations
Evidence codes: IEA electronic annotation

A Brown-Vialetto-Van Laere syndrome that is characterized by early childhood onset of sensorineural deafness, bulbar dysfunction, and severe diffuse muscle weakness and wasting of the upper and lower limbs and axial muscles, resulting in respiratory insufficiency and that has material basis in homozygous or compound heterozygous mutation in the SLC52A2 gene on chromosome 8q24.

Associated genes (1):
- slc52a1 (solute carrier family 52 (riboflavin transporter), member 1): implicated via orthology, IEA based on SLC52A2 (Hsa)

Identifier: DOID:0080786
Synonyms: BVVLS2; riboflavin transporter deficiency, type 2; RTD2; SCABD2; spinocerebellar ataxia with blindness and deafness 2
Parent terms: is a Brown-Vialetto-Van Laere syndrome; is a autosomal recessive disease
